Organism: Bos taurus
Source: Gene Ontology annotations
Aspect: molecular function
Evidence codes: IBA biological aspect of ancestor; IDA direct assay; IEA electronic annotation; ISS sequence or structural similarity

Genes annotated directly (2):
- SLC18A2 (solute carrier family 18 member A2): enables, IBA
- SLC6A4 (solute carrier family 6 member 4): enables, IDA PMID:10407194; IEA; ISS; IBA

GO term: serotonin:sodium:chloride symporter activity
Enables the transfer of a solute or solutes from one side of a membrane to the other according to the reaction: serotonin(out) + Na+(out) + Cl-(out) = serotonin(in) + Na+(in)+ Cl-(in).
Identifier: GO:0005335
Synonyms: serotonin transmembrane transporter activity; sodium/serotonin symporter activity
Parent terms: is a monoamine transmembrane transporter activity; is a sodium:chloride symporter activity
